# DNA (cytosine-5-)-methyltransferase activity (GO:0003886)

Organism: Mus musculus
Source: miEAA, GO Annotations indirect mature

microRNAs (19):
mmu-miR-124-3p, mmu-miR-126a-3p, mmu-miR-143-3p, mmu-miR-143-5p, mmu-miR-148a-3p, mmu-miR-148b-3p, mmu-miR-152-3p, mmu-miR-17-5p, mmu-miR-29a-3p, mmu-miR-29b-3p, mmu-miR-3074-1-3p, mmu-miR-361-5p, mmu-miR-370-3p, mmu-miR-495-3p, mmu-miR-511-5p, mmu-miR-532-5p, mmu-miR-541-5p, mmu-miR-759, mmu-miR-7b-5p
